Compound: PD224341
Species: Homo sapiens
Database: Probes & Drugs

Targets (10):
- CCNA2 (cyclin A2): biochemical pActivity 5.45
- CCNH (cyclin H): biochemical pActivity 6.57
- CCNK (cyclin K): biochemical pActivity 6.32
- CCNT1 (cyclin T1): biochemical pActivity 6.54
- CDK12 (cyclin dependent kinase 12): biochemical pActivity 6.07
- CDK13 (cyclin dependent kinase 13): biochemical pActivity 6.32
- CDK2 (cyclin dependent kinase 2): biochemical pActivity 5.45
- CDK7 (cyclin dependent kinase 7): biochemical pActivity 6.57
- CDK9 (cyclin dependent kinase 9): biochemical pActivity 6.54
- MNAT1 (MNAT1 component of CDK activating kinase): biochemical pActivity 6.57
